Organism: Danio rerio
Source: FishEnrichr library GO Molecular Function 2018
Set type: genes annotated to a Gene Ontology molecular function

Genes (9):
- wrn (WRN RecQ like helicase)
- recql4 (RecQ helicase-like 4)
- recql5 (RecQ helicase-like 5)
- fbh1 (F-box DNA helicase 1)
- ino80 (INO80 complex ATPase subunit)
- dhx9 (DExH-box helicase 9)
- blm (BLM RecQ like helicase)
- ascc3 (activating signal cointegrator 1 complex subunit 3)
- recql (RecQ helicase-like)

Gene set: ATP-dependent 3'-5' DNA helicase activity (GO:0043140)
